Disease: non-Langerhans-cell histiocytosis
Species: Rattus norvegicus
Database: Rat Genome Database disease ontology annotations
Description: A histiocytosis that is characterized by the accumulation of histiocytes that do not meet the phenotypic criteria for the diagnosis of Langerhans cells.
Identifier: DOID:4330
Synonyms: Xanthoma Disseminatum
Parent terms: is a histiocytosis
Child terms with annotated genes: hemophagocytic lymphohistiocytosis (17); Niemann-Pick disease (10); sea-blue histiocytosis (1); Sinus Histiocytosis (2)
Evidence codes: ISO sequence orthology

Genes annotated directly (2):
- Prf1 (perforin 1): ISO PMID:11179007
- Rab27a (RAB27A, member RAS oncogene family): ISO PMID:12531900

Further genes annotated to more specific terms (28):
Abcb7 Abl1 Apoe Cd163 Cdc42 Col5a2 Elp1 Havcr2 Ido1 Il18 Il1rl1 Il33 Itpr1 Jak2 Lipa Mlph Myo5a Npc1 Npc2 Nras Ranbp2 Rc3h1 Slc29a3 Smpd1 Stat3
Stx11 Stxbp2 Unc13d
